epigenetic programming of gene expression
Drosophila melanogaster, Gene Ontology annotations

A epigenetic process that happens during embryonic development that modulates gene expression potential at later stages of development of the organism, including the adult. Epigenetic regulation takes place via chromatin remodeling either by modifying higher order chromatin fiber structure, nucleosomal histones, or cytosine DNA methylation.

Identifier: GO:0043045
Parent terms: is a epigenetic regulation of gene expression
Child terms with annotated genes: genomic imprinting (1)
Aspect: biological process
Evidence codes: IMP mutant phenotype

Genes annotated directly (1):
- Mt2 (Methyltransferase 2): involved in, IMP PMID:12944428

Further genes annotated to more specific terms (1):
- CTCF (CTCF)
